Set: PMC3012138__F3
Species: Homo sapiens
Database: Harmonizome dataset PFOCR Pathway Figure Associations 2023
Description: A network of hits highly enriched in cell cycle-related genes (Pathway Figure Optical Character Recognition, )
Study: PMC3012138
Link: https://pfocr.wikipathways.org/figures/PMC3012138__F3.html
Set type: pathway

Genes (19):
- DGKB (diacylglycerol kinase beta)
- TRPC4 (transient receptor potential cation channel subfamily C member 4)
- MYLK2 (myosin light chain kinase 2)
- PKIB (cAMP-dependent protein kinase inhibitor beta)
- DGKZ (diacylglycerol kinase zeta)
- ATR (ATR checkpoint kinase)
- RAN (RAN, member RAS oncogene family)
- RPL31 (ribosomal protein L31)
- HNF4A (hepatocyte nuclear factor 4 alpha)
- GNRHR (gonadotropin releasing hormone receptor)
- PTK7 (protein tyrosine kinase 7 (inactive))
- PRPS1 (phosphoribosyl pyrophosphate synthetase 1)
- PTGDS (prostaglandin D2 synthase)
- EEF2K (eukaryotic elongation factor 2 kinase)
- APC (APC regulator of Wnt signaling pathway)
- AKAP1 (A-kinase anchoring protein 1)
- APOA4 (apolipoprotein A4)
- PEX26 (peroxisomal biogenesis factor 26)
- FRK (fyn related Src family tyrosine kinase)
